Relations of Homo sapiens MT-ATP6 in curated interaction databases, through Pathway Commons

MT-ATP6 interacts with ACAD9 (IntAct) [PMID 23260140]; APP (IntAct/BioGRID) [PMID 25959826, 26045787]; ATP5F1A (IntAct) [PMID 23260140]; ATP5F1B (IntAct) [PMID 23260140]; ATP5F1C (IntAct/BioGRID) [PMID 23260140, 33961781]; ATP5F1D (IntAct) [PMID 23260140]; ATP5IF1 (BioGRID) [PMID 33961781]; ATP5MG (IntAct) [PMID 23260140]; ATP5PB (IntAct) [PMID 23260140]; ATP5PD (IntAct) [PMID 23260140]; ATP5PF (BioGRID) [PMID 33961781]; ATP5PO (IntAct) [PMID 23260140]; ATP6V0C (BioGRID) [PMID 33961781]; CPEB2 (BioGRID) [PMID 22157746]; ECSIT (IntAct) [PMID 23260140]; ESR2 (BioGRID) [PMID 29509190]; FANCC (BioGRID) [PMID 14499622]; FOXRED1 (IntAct) [PMID 23260140]; GLP1R (BioGRID) [PMID 28597972]; HSPA1A (BioGRID) [PMID 32687490]; HSPA1B (BioGRID) [PMID 32687490]; HSPA7 (BioGRID) [PMID 32687490]; HTR1B (BioGRID) [PMID 33961781]; LMBR1L (BioGRID) [PMID 31073040]; LRRK2 (BioGRID) [PMID 31046837].
MT-ATP6 interacts with MAPT (IntAct) [PMID 35063084]; NR2C2 (BioGRID) [PMID 30463901]; PRC1 (BioGRID) [PMID 31586073]; REEP5 (IntAct) [PMID 26496610]; RHOA (BioGRID) [PMID 31871319]; SLC33A1 (IntAct) [PMID 26496610]; SLC38A1 (IntAct) [PMID 25561175]; SP1 (IntAct) [PMID 10976766]; TBC1D32 (BioGRID) [PMID 32060556]; VDAC1 (IntAct) [PMID 23260140]; VDAC2 (IntAct) [PMID 23260140]; VDAC3 (IntAct) [PMID 23260140]; VIRMA (BioGRID) [PMID 29507755]; WDR5 (IntAct) [PMID 26496610].
MT-ATP6 is in a complex with ATP5F1A (IntAct/CORUM) [PMID 12110673, 14681455, 25938092, 26297831]; ATP5F1B (IntAct/CORUM) [PMID 12110673, 14681455, 25938092, 26297831]; ATP5F1C (IntAct/CORUM) [PMID 12110673, 14681455, 25938092, 26297831]; ATP5F1D (IntAct/CORUM) [PMID 12110673, 14681455, 25938092, 26297831]; ATP5F1E (IntAct/CORUM) [PMID 12110673, 14681455, 25938092, 26297831]; ATP5F1EP2 (IntAct) [PMID 14681455, 25938092, 26297831]; ATP5IF1 (CORUM) [PMID 12110673]; ATP5MC1 (IntAct/CORUM) [PMID 12110673, 14681455, 25938092, 26297831]; ATP5MC2 (IntAct) [PMID 14681455, 25938092, 26297831]; ATP5MC3 (IntAct) [PMID 14681455, 25938092, 26297831]; ATP5ME (IntAct/CORUM) [PMID 12110673, 14681455, 25938092, 26297831]; ATP5MF (IntAct/CORUM) [PMID 12110673, 14681455, 25938092, 26297831]; ATP5MG (IntAct/CORUM) [PMID 12110673, 14681455, 25938092, 26297831]; ATP5MGL (IntAct) [PMID 14681455, 25938092, 26297831]; ATP5MJ (IntAct) [PMID 14681455, 25938092, 26297831]; ATP5MK (IntAct) [PMID 14681455, 25938092, 26297831]; ATP5PB (IntAct/CORUM) [PMID 12110673, 14681455, 25938092, 26297831]; ATP5PD (IntAct/CORUM) [PMID 12110673, 14681455, 25938092, 26297831]; ATP5PF (IntAct/CORUM) [PMID 12110673, 14681455, 25938092, 26297831]; ATP5PO (IntAct/CORUM) [PMID 12110673, 14681455, 25938092, 26297831]; MT-ATP8 (IntAct/CORUM) [PMID 12110673, 14681455, 25938092, 26297831].